Organism: Homo sapiens
Source: miEAA, miRTarBase mature

microRNAs (25):
hsa-let-7a-5p, hsa-let-7b-5p, hsa-let-7c-5p, hsa-let-7d-5p, hsa-let-7e-5p, hsa-let-7f-5p, hsa-let-7g-5p, hsa-let-7i-5p, hsa-miR-1252-3p, hsa-miR-15a-5p, hsa-miR-16-5p, hsa-miR-182-5p, hsa-miR-196a-5p, hsa-miR-202-3p, hsa-miR-31-5p, hsa-miR-3174, hsa-miR-3646, hsa-miR-3942-3p, hsa-miR-4458, hsa-miR-4500, hsa-miR-5000-5p, hsa-miR-5100, hsa-miR-5680, hsa-miR-6809-5p, hsa-miR-98-5p

microRNA set: ECHDC1
